pantetheine-phosphate adenylyltransferase activity
Homo sapiens, Gene Ontology annotations

Catalysis of the reaction: ATP + pantetheine 4'-phosphate = 3'-dephospho-CoA + diphosphate.

Identifier: GO:0004595
Synonyms: ATP:pantetheine-phosphate adenylyltransferase activity; phosphopantetheine adenylyltransferase activity
Parent terms: is a adenylyltransferase activity
Aspect: molecular function
Evidence codes: EXP inferred from experiment; IBA biological aspect of ancestor; IDA direct assay; IEA electronic annotation; TAS traceable author statement

Genes annotated directly (1):
- COASY (Coenzyme A synthase): enables, IDA (has input (R)-4'-phosphonatopantothenate(3-)) PMID:11923312; IDA PMID:11994049; EXP PMID:24360804; TAS; 2 more
